Organism: Danio rerio
Source: Alliance of Genome Resources disease annotations
Evidence codes: IEA electronic annotation

Associated genes (1):
- phkg2 (phosphorylase kinase, gamma 2 (testis)): implicated via orthology, IEA based on PHKG2 (Hsa)

Disease: glycogen storage disease IXC
A glycogen storage disease IX characterized by autosomal recessive inheritance of hepatomegaly, hypotonia, growth retardation, and liver dysfunction with onset in childhood and improvement of symptoms with age that has material basis in homozygous and compound heterozygous mutation in the PHKG2 gene on chromosome 16p11.
Identifier: DOID:0111043
Synonyms: glycogenosis type 9C; glycogenosis type IXc; glycogen storage disease type 9C; glycogen storage disease type IXc; GSD9C; GSD IXC
Parent terms: is a glycogen storage disease IX; is a autosomal recessive disease
